Organism: Homo sapiens
Source: Enrichr library DepMap WG CRISPR Screens Broad CellLines 2019
Set type: genes whose CRISPR knockout reduces the fitness of a cancer cell line
Resource: https://depmap.org/

Genes (409):
DOLPP1, NDUFA5, MRPL23, COA5, MRPL24, UBE4B, PFDN4, UQCC2, RGPD2, VPS45, PTPRG, EIF5AL1, DPPA2, MRPL47, GLRX3, PAPSS1, FBXO42, KIF22, SIMC1, SLC25A1, PRSS50, DNAJB12, RBM5, BORCS8, RNH1,
ERBB2, CS, LGALS7B, CEP97, G3BP1, AMFR, VPS52, MATR3, COL7A1, ICMT, TSLIG3C, MOGS, APIP, GET4, TBL1XR1, WDR59, SRRD, MALSU1, DPH1, JTB, DDX28, SELENBP1, TMEM131, TRIM37, SLC4A7,
OGDH, PITX1, OR4A47, TBP, VPS54, MYB, CEP68, SNAI2, NOA1, VOPP1, COQ5, KEAP1, HAPLN4, TYMS, FURIN, PIAS1, TRNAU1AP, PPCDC, GOLGA8N, RFK, DDX19B, POLG, ZNF24, DARS2, ZNF133,
PDE4C, MTERF4, UBA6, PSAT1, YJEFN3, SOS1, TFB1M, GADD45GIP1, HJV, EIPR1, DCAF15, ATP6V0D1, CENPL, TPTE2, MRPS2, VPS37C, ELOVL1, TMEM167A, FASN, TIMM17A, SLC5A5, ERBB3, WARS2, CISH, NSD1,
OR10H2, PDE12, RRAGA, COA3, TPM4, BTAF1, H2AC14, DNM1, PFAS, RELA, MAPK14, MRPL46, MYO10, NDUFB7, TEAD3, LIN54, H2AC18, COX6B1, ARF1, RAB8A, ANKRD11, TUFM, FDX2, PAMR1, DLST,
FECH, AMD1, TVP23C, SLC26A10P, MRPS28, ANP32E, ATP1B3, NMNAT1, ILK, PAICS, TECR, NXNL1, SAMD4B, COX19, FH, SMARCA5, PDCD6IP, WDR88, CHP1, NUP58, GOLGA6L6, VPS72, CHTOP, MRPL22, TRMT1,
BRD2, GTF2H2, BRD1, DPPA5, H3C8, ARPC2, MYO15A, TSR3, ADGRF5, COX6A1, TEAD4, ATXN7L3, TMEM107, PALB2, TIPARP, PSMD9, FDX1, MRM2, FLII, KIDINS220, H2BC15, IDH3A, SNRPA, SMARCA4, TROAP,
PABIR1, VAC14, MEN1, PIK3CA, TRPM1, LPAR2, GATC, ADAR, NDUFA10, HNRNPAB, GSC2, RHOA, ZFP36L1, C19orf25, TUSC2, NDUFS1, CARS2, SPTSSA, AHCYL1, USE1, ACTG1, FJX1, ACOT12, TMEM208, SNAP29,
RMND5A, COXFA4, C6orf15, DNMT1, GATB, EIF3J, WASHC3, LIMS1, PI4KB, SREBF1, CD151, SURF4, GTF2A1L, RPUSD3, NDUFAF1, TULP1, ASF1B, TRMT61A, COPS9, KXD1, HNRNPUL2, YME1L1, GPHRA, ITIH4, PRPF39,
PIGH, COX20, CTC1, SLC30A9, FOXP1, RPRD2, ACSL3, CPAMD8, ZFP36L2, PYURF, H2BC18, USP19, GPR61, ADPGK, COX16, CAT, H4C12, TSLIG1, H3C2, DPF2, H3-5, ITGB1, LDLRAD3, LMNB1, PMM2,
STAMBP, MED24, SFXN5, GAS1, LSM10, RBFA, MAD2L1BP, LST1, PDHX, PLVAP, UMPS, SNRPB2, NBPF15, DOCK6, CA7, FCGR1BP, TNS3, EAF1, NDUFB3, SSB, GPI, NISCH, NDUFS3, KCNK12, GCM1,
VDAC1, CAND1, SCO2, COQ7, CDH5, GNPNAT1, CRYGS, MRPL1, UQCR10, XPR1, RPL13A, COX18, TGFBRAP1, MRPL37, NDUFAF7, FBXW11, TMEM82, NWD1, ATIC, RANBP3, REXO2, MRPL44, TFAP4, WWTR1, PRAMEF17,
WDR83, BIRC6, PDSS1, BTF3, SHMT1, DPH2, COA6, SIX3, SLC35B2, FAM120A2P, FCHO1, EPC2, FOXRED1, CCP110, SMIM7, OGFOD1, DCPS, CEP135, HCRTR1, B3GNT3, FOXL2, SUDS3, PRAMEF5, H2BC3, C19orf44,
ABCG1, TSHB, NME6, ZNF469, KIF20B, LARP1, RAB14, KIF2C, TBC1D28, ENSA, SSR2, TRAF6, HNRNPD, DNAJB6, COX10, PITRM1, NSUN4, RNF123, SLC4A5, ACACA, CBLN1, GPATCH1, WRAP53, SYNCRIP, SUCO,
PLEKHG2, COX4I1, TAPT1, RAB10, RBSN, POC1A, PGPEP1, ITGA3, CENPP, SOCS5, RBX1, SCFD2, SLC2A1, TMEM242, NFE2L2, ADAT3, MTG1, GFPT1, DNAH1, ANKLE1, TP63, MRPS18C, OTX1, UBE2S, CAD,
KNTC1, NLRC5, EXT1, COX11, RPIA, RBM15, LIN37, IBA57, RSU1, ACLY, PGM3, DMRTA2, PTAR1, ARMC6, MPV17L2, MT2A, TRIT1, NAT8, DPH5, UCN, ACTR3, ARID2, PTCD1, KCNJ4, COG7,
OR4N2, TRMT10C, ZSWIM7, SCO1, ATP5PB, IQCF1, IQCN, PARN, TRUB2

Set: HCC95
